# ZNF711 (ZFX family zinc finger ZNF711)

Organism: Homo sapiens
Source: ChEA3 tissue library, skin
Content: genes co-expressed with the factor in samples of this tissue

Co-expressed genes (300):
H3-3A, AUTS2, NEBL, P2RY1, MBTD1, NAP1L2, OTUD7A, PPP4R3A, HOOK1, PHF10, REEP1, XK, GRIP1, RMND5A, HIPK1, ID4, LSM14A, KIF21A, PPM1B, AXIN2, VANGL2, BCL11B, ANKRD46, PANK1, MYO3A,
YTHDC1, AADACL2, ZNF273, NMNAT3, FAM135A, NHLH2, ZBTB18, PDCD4, KDM2B, PCMTD1, MKRN1, SIAH1, TSPAN13, NEXMIF, NAB1, SRSF2, CD1A, BTC, FBXW7, GCH1, CLEC2A, RAB14, FGFR2, PREPL, CLDN8,
GATM, OTUD1, NPY1R, YTHDF2, RAB6A, ARHGEF35, TET3, LRRC1, SLC19A2, CLINT1, GLCCI1, CLCN3, BMP7, CD9, PHYHIPL, LRRC8B, DLG2, KMT2E, UBE4B, CNOT6, GPR27, BRWD3, GRHL2, PPM1L, TPRG1,
MYO6, MPP7, ENDOU, GALNT1, CD1E, RP11-569G9.7, HAL, CH507-9B2.9, ZRANB2, AFTPH, PPP1R2, SPRY1, GIPC2, MYB, ZBTB33, GJA1, SHTN1, CLPX, FEM1B, MAF, GAN, SH3BP2, BCL11A, STK24, C11orf71,
OARD1, PLEKHF2, SLC22A3, HNRNPA0, YTHDF1, RP11-35D5.4, MRFAP1L1, L3MBTL4, HESX1, MAP4K5, AC025335.1, VPS36, GCA, NPNT, PLEKHA1, POLR2M, BPIFC, PPP1R14C, LDLRAD3, CA13, TMPRSS11GP, RTN1, PCDHB4, NPTN, SRRM1,
TRIT1, NFIB, GTF2IP1, CCDC152, PTMA, ZC2HC1A, HEY2, PGAP1, MIER3, PPP6C, CPEB2, CNTNAP3B, P2RY14, KRT77, AK4, ZFAND6, GPBP1L1, EGLN1, TFAP2C, RALA, ARGLU1, SLC15A1, TRA2A, MAP3K1, ETV3,
MMD, RTN3, IL33, NDUFA5, VBP1, NMU, PLAAT1, MAL2, YPEL2, KLRF2, TUSC1, YTHDC2, TMEM65, CDC37L1, RERGL, RETREG1, TIAM1, RNF149, PRRC1, AFF1, FAM13C, CTDSPL2, RAB1A, PAQR3, ZC3H11A,
KLF5, CPEB3, GLTP, SLC22A5, RALYL, CPE, CTNNBIP1, TNFRSF13C, SLC28A3, SMARCAD1, CDX4, MAT2B, CCL15-CCL14, ANGPTL5, SPIN4, TNFRSF19, ACADL, GLB1L3, DLG5, ITM2A, RAB11A, SPAG16, RAB3D, TUFT1, CLDND1,
ASXL3, NIPAL1, ALG13, HNRNPA3, REST, MEAF6, TMEM168, UNC5CL, ZNF418, RPL23, NDFIP2, ISOC1, ZBTB43, N4BP2L1, PCF11, LRATD1, RORA, COIL, CLCN4, USP6, HOMER2, ATAD2B, SS18L1, PIK3C2B, AP1AR,
ARL5A, RPS20, RPL22, CSRNP3, SMIM13, ZBTB6, WIF1, CYYR1, RAB10, C5orf46, OBI1, MPZL3, CTD-2287O16.1, KLF11, ARAP2, SH3D19, ITM2B, ARHGAP12, ADSS2, GABARAPL2, TANC1, RP11-452N17.1, HECA, FAM76B, FAM153A,
SLC9C1, TAF4, RABL2A, LRIG2, KLRA1P, MTATP6P26, TTC32, ELMOD1, OR7E28P, FOXQ1, MYLK4, CHPT1, MAFB, ABLIM1, RUNDC3B, ANKRD62P1, PPP3CB, SLC44A5, H3-3B, LRIT2, PKIA, SULT1E1, SMNDC1, CCL14, UBE2E2,
EGR3, IKZF5, PERP, IPMK, TRIM33, TAF1, RAB40B, CXADR, ZNF677, PCDHB14, ELAVL4, SLC49A4, C2orf69, CHRFAM7A, FAM153B, ELOVL7, DNAJB6, RIOX2, CNTD1, NPY5R, ROBO1, IQANK1, ATF7IP, FBXO3, RAB3IP
